ESR1 human tf ARCHS4 coexpression
Homo sapiens, Enrichr library ARCHS4 TFs Coexp

Set type: genes whose expression correlates most with the named gene across public RNA-seq samples
Resource: http://amp.pharm.mssm.edu/archs4

Genes (299):
SERHL2, PPM1D, GSE1, CGN, CACNA1H, TMEM132A, PLK2, KRT8, GNB2, CCDC85C, RARA, BLTP2, SQLE, CORO1B, IRX5, TMEM63B, TRPS1, ALDH3B2, CYP4Z1, EEIG2, EIF4G1, GASK1B, SLC38A1, CCND1, CCDC47,
AGR3, ARFGEF2, MAVS, SREBF1, GTF2I, LLGL2, ZNF512B, ACOT6, NBPF4, HIPK1, ABCA12, VPS13B, TRIM37, KRT18, OTUD7B, BCAM, MED13L, AVL9, ERBB3, IDUA, TRPM7, CYP4Z2P, TPD52L1, SEC16A, SLC9A2,
TAOK2, MED13, PIK3R1, WWP1, TACSTD2, SLC22A5, DDX42, BCL9L, BAMBI, OSGIN2, TDRD5, SMTN, PRICKLE2, EME2, MLPH, H2AJ, PLCG1, PIEZO1, HDLBP, ARHGAP8, ESR2, SYTL2, SLC5A6, NOMO3, MBTPS1,
HUWE1, NPY1R, VAPB, HECTD1, TPRG1, CLDN3, ACKR3, PRSS22, CDYL2, NAT1, SULF2, CERS2, ESRP2, IQANK1, CLDN4, FRS2, ADIPOR2, PAMR1, HID1, CEP170B, APH1A, WASHC5, CDC50B, EMP2, SYNGR2,
LIF, ARHGAP35, CACNG4, NHSL3, SLC2A4RG, SLC25A24, ZNF217, FZD6, APPBP2, CSDE1, NECTIN2, ENSA, STC2, AP1S1, XBP1, PIP5K1A, GREB1, GOLGB1, CLDN9, PSMD6, SCOCP1, MREG, RET, NBN, RAD23B,
NBPF7P, HEATR6, MYO5C, KCTD3, THOC7, SLC2A10, BAGE2, SMARCD2, PGR, MSX2, TTC39A, PATJ, AKT1, STARD10, TATDN2P3, SACK1B, LMX1B, COL6A3, USP32, THEM6, SPDEF, SACK1H, FKBP4, DCPH1, NHERF2,
PRLR, MCCC2, KRT19, AC104304.4, SSH3, NRAS, KREMEN2, SEMA3C, IGF1, CANT1, ABCC11, N4BP3, CELSR2, RNF144B, HRAS, BRIP1, GFRA1, FREM2, KIF12, ZFX, TFAP2C, KIFC2, ANKRD30A, NHERF1, EPHB4,
RTN4RL1, EEIG1, IGSF3, BICDL2, RHPN1, SLC9A1, ADCY6, PCDHGB5, CYP4F23P, CPT1A, PURB, INPP4B, AZGP1, SH3GLB2, CA12, RAB1B, CDH1, RGL2, VANGL1, G6PD, ZNF664, ATP2C2, TFF1, ELAPOR1, POTEKP,
ANKRD52, PLEKHF2, TANC2, DCLRE1B, TFAP2A, BCAS3, EEF1A2, SETD7, ANXA9, ATOSA, SYTL5, IRX3, CYB561, GRHL2, PIAS3, SLC39A6, GDF7, CENPB, HSPB1, AZGP1P1, CELSR1, TBX2, ERMP1, MUC1, SLC25A24P1,
FOXA1, PREX1, NPDC1, BDKRB2, CREB3L4, PLXNB2, CYP4X1, ARPP19, ZDHHC7, IRS1, ERGIC1, PAGE4, TSKU, TBC1D9B, PPP1R3D, INHBB, SCUBE2, NCOA3, KRT80, GJD3, TRPA1, EIF4B, ZNF552, BMP7, SMIM14,
NUMA1, SPPL2A, ATP8A2P1, CTD-2336H13.1, PIP, PCNX3, INPPL1, TC2N, UBR5, CLTC, PARD6B, KAZALD1, SLC19A2, SEMA3F, PLXNA3, HOXC13, RPS6KB1, ZBTB42, RP11-438E8.2, NMD3, SFRP4, CBX4, SLC16A6, LRATD2, TBC1D9,
TMEM64, TRIM33, EPN3, FDPSP4, SOWAHB, ZG16B, TEX2, AP1M2, ABCC5, TNRC18P1, SCGB1D2, HOXC11, PRMT6, THSD4, SLC7A2, CDC42BPB, PIK3R3, GALNT6, NEK10, SEMA4C, TSPAN13, RHBDF1, VMP1, SPTSSB
